GO term: nerve maturation
Species: Homo sapiens
Database: Gene Ontology annotations
Description: A developmental process, independent of morphogenetic (shape) change, that is required for a nerve to attain its fully functional state.
Identifier: GO:0021682
Parent terms: is a anatomical structure maturation; part of nerve development
Child terms with annotated genes: cranial nerve maturation (3)
Aspect: biological process
Evidence codes: IEA electronic annotation

Genes annotated directly (1):
- DAG1 (dystroglycan 1): involved in, IEA

Further genes annotated to more specific terms (3):
- NPR2 (natriuretic peptide receptor 2)
- SLC24A4 (solute carrier family 24 member 4)
- CNGB1 (cyclic nucleotide gated channel subunit beta 1)
